Organism: Homo sapiens
Source: miEAA, miRTarBase mature

microRNAs (4):
hsa-let-7a-5p, hsa-miR-18a-5p, hsa-miR-330-3p, hsa-miR-744-5p

microRNA set: ZMYM3
